Kinase: CDC42BPG (CDC42 binding protein kinase gamma)
Species: Homo sapiens
Database: KEA3, STRING library
Content: functional partners from STRING

Associated proteins (1024):
WRAP73, PTPN21, KDM5C, KIF19, RAD51C, PLEKHG5, PPTC7, EIF4G3, SV2B, BMP3, SHANK2, TRIB3, ITSN1, BTRC, ANLN, PTPRJ, MYD88, TGFB2, MAP2K2, ERAS, RERG, THOC1, GDF6, CTBP2, YWHAE,
ADD2, DIAPH3, CDC42, RND1, EPS8L2, TUBB6, ARHGAP27, SLC33A2, LRRC4B, ERBB2, PARD6G, PLCE1, ABCA8, PEX6, HSP90AA1, CLIP4, KRTAP10-6, ARL16, RERGL, UBE2D2, CAPN13, SMC4, RESP18, MYH9, RALA,
ENTPD2, PDZK1, LEFTY2, FKBP1A, BAZ2A, TRAF4, FKBP10, PTPRO, SIL1, PAK4, CAMK2D, PLCG2, ASB7, PDP1, CERS1, MYL6B, CGREF1, OTUB1, MAP3K5, PLCD4, KIF18B, PDZD11, SLC27A2, VAV2, PPP2R5C,
ABI3, HNRNPL, LRRN3, MTOR, PTPRT, BAZ1B, PTPN7, DENND2B, BMP6, HIPK4, EFCAB6, SLC67A1, BMP7, SSH1, JUP, PTPN2, ABCA6, ARL5B, PPP1R16A, LRRC7, TONSL, GDF1, NUMBL, SYTL1, UBE2N,
PLCB3, PTP4A1, RND2, MAPK14, LNX2, VPS35, DIAPH2, FN1, RAF1, IGHV3-43D, PI4KB, SHANK1, PPP1R12B, PARD3B, FHDC1, UBE2D3, RASL12, PLCB1, PTEN, PBRM1, UMOD, PPP1CA, GYS1, EPM2A, ASS1,
BIRC6, CHN1, PLCG1, SH2D1A, SLC22A12, MSN, MYL5, ARHGEF12, PDZD2, ECT2, CPLANE2, PPP1R12A, RGS7, VPREB1, PHLPP2, MYH1, GDF9, IGHV4-38-2, WASF3, RAP2C, LIMD1, NTF4, MCM7, TGFB3, SDC4,
EFNA3, EDA2R, ARPC3, CHKB, TNS3, ABCA2, MAPK6, MSTN, RAB12, NEURL1B, ECT2L, BMP15, NGF, ETNK1, ARL1, RAC2, OVOL1, REM2, UBE2D4, DYNC1H1, RGS18, MYOT, MIIP, DSTN, DAAM1,
CLDN7, RPL10, FKBP2, MMP27, MYO9A, RGS11, MAP1A, PTPRQ, RTN4R, NME8, KIF15, ARL8A, WASF2, SOS2, PARD6A, RAP1A, RHOJ, CASK, CAPN7, MAP2K5, PRSS22, MYH6, RAB4A, TAGAP, TAB1,
ALG1, PRKAA1, NRAS, SMARCC2, PAK5, SPTBN2, MYL12B, CDK18, MAPK11, MMP28, TUBG1, MAGI3, PAG1, PTPN14, ZBTB7B, BRD2, TJP3, ACAD10, SOS1, ARF3, PDPK1, GUK1, MYL10, RAB40A, TMSB4X,
ETNK2, ARL15, RHOT2, RGS4, PARD6B, ZFYVE1, FKBP6, ARF6, GATA3, CEP85L, GRB7, DIRAS3, TRAF1, DNAJC27, PLEC, CENPE, MYL9, OCRL, ARL4A, RAB42, UBE2E2, CAMSAP3, PI4KA, CFAP298, RGS14,
UBE2C, PPP5D1P, VAV3, KIF5A, RIT1, RAB40AL, CAMK2A, CAMKK1, USH1G, PDCD7, FKBP7, BRD4, GABRA6, IGF1, LONRF2, MARCHF8, CACNB4, DOK2, TUBB4B, HGS, CALM3, SLC22A2, IGDCC3, OS9, ARL10,
SPTBN5, PPP4C, MAPK12, ACVR2A, CALM2, MYH3, PCNX3, FOXA1, ST14, EP300, CBL, LIMK2, ALDH2, MAP4K2, PTPRD, MYL6, EPS8L1, PRKAA2, PRICKLE3, GRAPL, CALM1, UBE2L6, EVPL, SHC1, HUNK,
UBE2E3, WAS, TSSK3, SAMSN1, RGS3, RAD51D, ADD3, PIK3C2G, WDR90, PPP1CB, FMN2, SYNPO2, DLG1, ANO9, FRS2, ABCA13, CHAD, CRTC1, ARL5C, KRAS, PLCB4, AMZ2, DUSP22, CPSF4, ARAP1,
PPM1L, RASD1, RHOA, DIRAS2, RHBDL3, VCP, JAG2, MYLK2, PTPN3, LRRK2, PPP1CC, RAB11A, UAP1L1, PTPRB, FRMPD2, PPP3CA, RRAS, UCK1, PLCL2, EYS, TUBD1, KIF13B, CRK, PPM1A, PTPRE,
KIF18A, CDC34, AKAP13, PTPN1, SASH1, RGS13, RGS8, DIAPH1, SLC11A2, ANO3, DDIAS, PLA2R1, ARF5, ALCAM, IGHV3-11, RBBP8NL, CALML5, CAMKK2, TUBB2A, CTNNB1, LMAN1, KIFC3, UGP2, GART, BUB1B-PAK6,
MAPK15, PIK3CA, TPTE, ARHGEF18, SPEG, CARD10, PTPN12, CTTN, SP6, ARHGEF16, YWHAZ, DDX39B, STK40, RHOG, PTPRR, RGS10, KDM6B, BMP8B, ABI1, KLHDC7A, CDK12, ARHGEF11, ATG2A, BRD3, VIPR1,
SSH3, GABRA4, ARL6, DUSP9, DOK5, NRARP, EFNA5, RFTN1, GDF3, ARVCF, DOK7, SHROOM3, LLGL1, IKBIP, PRICKLE2, COL7A1, KIFC1, ITSN2, INHBB, UBE2B, INPPL1, UBLCP1, ARL4C, KIF17, SLC37A1,
PPP2R5D, PTPRC, MED12L, BCAS3, PLCD1, RAB2A, ARL4D, ERBIN, GRID2IP, DSP, RHOBTB3, BMP5, PPP5C, AURKA, ARAP2, RASL10B, ACAD11, CSNK1D, SASH3, ARL3, GAB1, BMP2, FKBP11, STK11, RGS16,
DVL3, SFN, SLC11A1, OGFR, TGOLN2, ABCA10, LRRC26, MAP1B, PTPRF, VARS1, RASL11A, USB1, DUSP12, SLC14A2, GDF2, PPEF2, ANK2, RAB25, HDAC10, RHOQ, EVL, HCLS1, DEDD2, TCF7L2, NHERF1,
GRHL3, SHC4, AGRN, MAP2K4, MAPK13, DMC1, DOK1, CFL1, PKLR, ACOT11, DLG5, ZNF536, ARL17B, UBE2G1, GDF11, TGFB1, FBXW11, RABL2B, TNS1, MAPK4, BARX1, FKBP14, PTPRU, PPP2R5A, CD4,
PTPN18, PTPRZ1, CIB1, RHOV, C2orf80, WASL, GRAP, AMH, PRICKLE1, CGN, IL16, FRAT2, RINL, PPP2R5B, INPP5B, KDF1, TRAP1, PATJ, CAMK2B, PPP2R5E, MYL11, SPNS2, TP53RK, CDK13, MELK,
SGK2, INPP5E, DNMBP, EFNB2, GDF5, UBE2E1, POTEF, PTPN9, UBE2I, KIF11, RGS9, KIF5B, DVL1, RNF14, KIF16B, RAPGEF1, RANBP9, GTF2B, NODAL, PIGA, UBE2D1, PPP1R27, GYS2, PTPN4, NPM1,
PIM3, EIF4G1, EGFLAM, DERL3, DERL1, EFNA4, MPDZ, DOK6, RASD2, MYH7B, RHEBL1, DLG3, PPM1E, RAB2B, YWHAH, TRIM7, IGLL5, PARD3, ATAD2B, KIF23, BDNF, HSP90B1, INPP5J, MED15, PCM1,
ATXN2L, ASTN2, KIF14, ACVR2B, MARCHF1, KIF12, RHOB, PTPRH, MID1, FAM167A, TWF2, FKBP9, PPM1B, HRAS, CD2AP, NCK1, XRCC3, ILKAP, UBE2K, RGS20, CACNB1, ESPN, PLCD3, PLEKHA7, PLCL1,
CACNB2, PPM1F, PHF14, PTPRK, ANKRD6, PPM1N, WDR64, ERLEC1, PIM2, ALG1L2, RAB14, GRIP2, VAV1, ARAF, PLCB2, PTPRA, CNKSR1, ATXN2, HSPBP1, AZI2, PPP1R12C, RAB40C, KIF25, RAP2A, MYO9B,
ARL5A, ABCA3, AXIN2, UBE2O, SHC2, NBEAL2, MYO16, SHROOM2, NEK5, FANCM, SEC14L5, FRAT1, PAIP1, SYNJ2BP, LRGUK, COL17A1, RAC3, BLOC1S2, RANBP10, RPL10L, FKBP1B, LLGL2, INHBA, CDK3, RAB3D,
ARF4, ST7L, LMNTD2, REL, EFNB1, LURAP1, NOTCH2, ADAMTS7, KIFC2, TIMELESS, RRAD, NHERF2, PIDD1, DLG4, MAPK1, RP9, UBE2L3, TNK2, UBE2R2, INPP5K, TRIB1, RIPK4, LRRC1, CALML3, FRS3,
RASL10A, TRIB2, IRS4, RIMS1, GDF10, CHN2, PP2D1, MEN1, PSEN2, EFNB3, OLIG3, HECTD1, PDP2, CIMAP1C, DUSP2, TLK2, MYSM1, RHOBTB2, GDF7, TTC3, ABCA5, GRB2, PLCH2, MAPK3, AR,
UAP1, TJP2, MIB2, PASK, MYL2, UBE2Z, RAB40B, IGSF9B, PALS1, PAK3, FMNL1, ARHGEF19, ADD1, KIF20B, MRAS, INHA, GRAP2, TIAM1, TUBG2, RAB39A, PTPRN2, RACGAP1, SLC15A2, CYTIP, PDAP1,
RGS17, IRS1, RAP1B, PPP1R16B, VARS2, DOK3, RPS6KA4, SHC3, CEP170B, RGS1, MAP3K6, FKBP1C, MYL12A, WDR38, PLCH1, INS, HPCA, USH1C, GPN2, BAZ1A, USP32, TJP1, MYL7, SPRYD3, RAB11B,
CIT, IGF2, EIF4G2, NOTCH3, FKBP5, PIM1, ABI2, ASPM, RRAS2, ARHGEF28, GOPC, YWHAG, IGHV3-15, ARHGEF37, PPP3CC, PPM1D, PPP6C, IPMK, RHOD, GAB4, SPINT1, DAAM2, LRIT1, TSSK4, MAP2K1,
MYH8, WTIP, UBE2A, FNBP1L, MYH4, TSSK6, LIMK1, SAMD5, SGK3, FAM174C, RAB4B, PTPRM, NUMB, RABEPK, APC2, BMP4, NIM1K, RAC1, TSSK2, PPP2CB, BRAF, EFNA1, NCOA3, PRMT6, UCKL1,
RGS21, BOLA2, PDZD7, RABL3, BAIAP2, RGS2, RABGEF1, SIX6, DOK4, BRDT, ARHGEF5, CORO1B, RABL2A, THSD7A, RIT2, PPP2CA, CCNG1, RGS6, BTG2, DNAJC6, FGF16, KIF5C, UBE2S, KAT2A, ZFYVE19,
KIF13A, NHERF4, UBE2U, SYNJ1, ZNF622, TBKBP1, SMG1, INHBE, GEM, EFNA2, TAF7, APC, LEFTY1, RAB8B, AXIN1, ELMO3, KIF20A, RASL11B, PRSS8, NTF3, OVOL2, PTPN22, RHOT1, SLC22A9, TNS2,
ARL17A, FA2H, PKM, NOTCH2NLA, CDS1, PSEN1, BOLA2B, ARHGAP20, ALG1L1P, TPTE2, DVL2, ITGB4, ANKFY1, DERL2, TAMALIN, KDM6A, YWHAQ, NCKAP1, HACE1, PTPN11, RNF169, ACOT12, DLG2, PTPN13, DIRAS1,
MAP3K15, PAK2, TSEN34, BMP10, RAD51B, INHBC, MYH11, TRAF7, PPM1G, SLC2A9, SIRT1, SLC22A11, RND3, PLXNB2, RHOF, INS-IGF2, FOXO3, PLCZ1, MCF2, TAF7L, TRRAP, YWHAB, RSPH6A, IGDCC4, RALB,
PARK7, NCK2, TAF6L, LRIT3, AURKB, SMARCC1, BMP8A, REM1, TSSK1B, INKA2, HPCAL1, ARL11, BPTF, HSP90AB1, FBXL19, NRXN2, PRKDC, ARHGEF4, SSH2, GNE, MIB1, ABCA9, DUSP8, NCALD, ABCA4,
ANKRD17, RASGRP2, RHOU, PTPN5, CFL2, TRIM23, KIAA1614, ARL9, LNX1, RHOC, INPP5D, CHEK1, ATG2B, HSPG2, RHPN1, ARL8B, CLNS1A, RGS12, GAS7, RGS19, EPN3, INF2, MRPL16, FMN1, SKP1,
ANKHD1, RHEB, TNK1, UBE2T, BAZ2B, PNISR, HELZ2, RAP2B, ALG2, WHRN, TOB1, ARL14, RHOH, MPP7, GAK, MINK1, UBE2W, CBLB, GRIP1, RAD51, CAMK2G, MYH10, AURKC, FKBP8, SYNJ2,
PPP3CB, CSNK2B, FKBP4, RHOBTB1, PAK1, A1BG-AS1, CRKL, IRS2, PTPN20, ATR, CREBBP, WASF1, CHKA, ABCA7, CASKIN2, CLIC3, PTPN6, MYH7, PPEF1, FKBP15, NAT9, MST1R, ARRDC1, MAPK7, PPM1K,
NFKBIL1, PTPRS, PTPRG, ALG11, STAT4, CEP192, FKBP3, CBLC, ARL13B, SH2D1B, ST7, UCK2, SCRIB, PTPRN, PKP3, RAB39B, ABCA12, PTPN23, ARHGEF9, GDF15, AMPD2, UBE2J1, RGS5, ARF1
